# regulation of triglyceride metabolic process

Organism: Xenopus laevis
Source: Gene Ontology annotations
Aspect: biological process
Evidence codes: ISS sequence or structural similarity

Any process that modulates the frequency, rate or extent of the chemical reactions and pathways involving triglyceride, any triester of glycerol.

Genes annotated directly (1):
- mboat7.L (membrane bound O-acyltransferase domain containing 7 L homeolog): acts upstream of or within, ISS

Further genes annotated to more specific terms (5):
cnep1r1.S, pnpla2.L, ctdnep1.L, pnpla2.S, pnpla3.L

Identifier: GO:0090207
Parent terms: is a regulation of lipid metabolic process
Regulates: regulates triglyceride metabolic process
Child terms with annotated genes: regulation of triglyceride biosynthetic process (2); regulation of triglyceride catabolic process (3); positive regulation of triglyceride metabolic process (5)
